Set: NCIH1105
Species: Homo sapiens
Database: Harmonizome dataset CCLE Cell Line Gene Expression Profiles
Description: disease: carcinoma; classic small cell lung cancer (lung primary) (Cell Line Ontology, CLO_0007981)
Set type: cell line
Association: gene-cell line associations by differential expression of gene across cell lines
Measurement: gene expression by microarray

High expression (1047):
CFAP91, SAMD15, ZSCAN23, KALRN, EFCAB6, TRAF3IP2-AS1, MICAL2, PABPC4L, LRFN5, FLJ22184, LOC400654, ZNF611, DYNLT2, CDH22, LCA5, USP37, MSANTD2, STXBP5L, FRAS1, CEP162, RPAIN, ZMAT1, RANBP17, KIAA0753, ARMC8,
TOPBP1, LOC100506379, LOC100130856, NUCKS1, HACE1, MAGEF1, PSIP1, FMR1, YBX2, CETN2, STK33, CBFA2T2, CCDC39, CAHM, STAG1, DNAL1, TEAD1, LOC100507283, TULP4, RNF183, VWDE, AK9, HNRNPR, THYN1, POLI,
IGSF9, IFT70A, IQCB1, C6orf118, LOC646903, ID4, MADD, SUDS3, LOC100294362, INSM1, PAXBP1-AS1, TCEAL2, TECTA, SRSF12, SIAH1, FAM66C, CDKAL1, ZBTB8B, ZNF547, TCF12, STMN1, EFCAB12, DYNLT2B, RALGPS1, CHD6,
SOCS4, LRRC49, ZNF286A, HDAC2, IFT81, ZNF287, AP3M2, ILDR2, CENPF, ZNF709, GADD45G, ZNF84, SANBR, PDZD4, ZNF738, SVBP, RAB11A, MSH4, IFT122, THAP10, TMEM242, KRT40, HFM1, PACRG, KRTAP17-1,
DBH-AS1, RMST, KRTAP3-3, LOC653739, NOL4, ZNF536, LMLN, ISL1, C9orf72, MSI1, RFC4, GTF2H5, LOC100287015, SLCO6A1, CCP110, ST6GAL2, KRTAP1-3, ZNF708, HAGLR, BLZF1, CASP8AP2, LOC148709, SMIM8, ASTE1, EFHC1,
PHIP, CLSPN, H2AZ2, RBM4B, MSH2, SHPRH, GSK3B, MAGEE2, ACAT2, ZNF766, MDH1B, EMSY, ZNF271P, WTAP, LDHAL6B, HTATSF1, BRD7, ZNF594, ZSCAN16, USP51, LOC100507462, LOC728024, LHFPL3, LINC00242, DSCAM,
IQCH, ZNF559, RTP1, FAM161A, ZSCAN26, ZNF776, SERAC1, FBXO45, ZDBF2, WNK3, TBP, CCDC14, DHX36, LOC100507599, B3GNT5, KIAA1586, SOX4, SYNJ2BP, ZDHHC15, CEP131, RMI1, CNTLN, TARDBP, MAP6, ZNF268,
ALMS1, SLC25A5-AS1, CELF5, BRS3, XKR6, PHTF1, ICA1L, SMC4, PRDM10-DT, ZNF334, RMC1, AHI1, BBS10, UPF3B, DUSP28, ZNF462, CCDC15, ZNF320, SIRAL1, DGKB, KCNC1, TMEM181, ATCAY, ZDHHC13, PLA2G3,
ALG9, RPS6KA6, SPA17, PDIK1L, ZNF506, IFT52, YEATS2, ZNF345, RAB39B, FRS3, EXOC5, TCF20, IQCN, DNAI2, BAG5, HP1BP3, ZNF711, LYSMD4, CCDC181, LOC100130705, CACNG2, SNCAIP, SPIN1, KHDRBS1, RAD54L,
ZXDC, ELAVL1, ZMIZ2, MICOS10, ZBTB8A, PNPLA8, IFT80, TMEM207, BUD13, LOC100128288, MBD4, SLC25A29, CCDC30, UBE2U, CHD7, ZNF664, PAXIP1, RBM25, RTN1, LRRC75A, GABARAP, TMSB15B, RRAGB, GATC, ZBTB1,
SLC12A5, SLC5A12, GBA3, TMEM107, TENT5D, NDUFB4, PHOSPHO2, ZNF80, HNRNPH3, UBE4A, RAB2B, CDK19, ZYG11B, ZNF764, DONSON, ZNF713, GPR137C, TIGD3, DEK, ZNF681, CCDC171, CFAP43, FGF14, ZNF304, MCF2L,
AAGAB, FNBP1L, ASB16-AS1, IRAK1BP1, SMC2, LINC00339, ZSWIM7, RPGRIP1L, PEX5L, RPL32P3, AFDN, UTRN, BEX5, SEC22A, C22orf46P, ZC3H14, ZNF491, VAMP2, CEP290, SCN4B, ADNP2, DYNLT1, FBXO15, ARHGEF7, FSIP2,
MECP2, ZBTB21, NASP, PSMA3-AS1, SEPTIN7P2, MACO1, MCF2L-AS1, ACTL6B, LOC642852, TBCEL, PIK3R3, ZNF397, EPC2, SLC35F4, BARX1, MAPK7, CEP104, STK36, ARHGAP39, KRABD2, DGKI, RNF168, B3GAT1, KRTAP3-2, ZBBX,
BEND5, DOK6, DNAJC28, PASK, PBRM1, PGBD1, NPAT, SNX16, MIS12, CAMSAP1, OPA1, ZNF765, MYNN, CAPRIN1, KBTBD12, ODF2L, GKAP1, RSPH3, RIC3, TMEM151B, MAPK1IP1L, CSNK1G1, VBP1, HECTD4, ZNF292,
BRAP, AHI1-DT, PUM1, ZDHHC17, SORCS3, JADE3, SLC25A36, BRPF3, GNAZ, MCM2, DNAJB7, SBK1, MNS1, RBBP5, LOC100130428, LINC00588, TAFA1, NAP1L3, SENP5, PCP4, TOX3, SPICE1, MTMR9LP, PHF6, CIP2A,
DZANK1, DBR1, ADNP, STIL, TSPYL4, LINC00294, NPHP4, SPAST, C18orf54, ZNF644, NFRKB, MAGEL2, TOPORS, KLHL24, ZNF653, BEST3, C17orf100, KCNA6, RSRC1, FAM184A, NUF2, TRIM33, ZNF148, CCDC34, CFAP210,
HNRNPA3P1, LRRC34, FBXO46, H1-10, STMP1, HOXD10, HSPBAP1, PNMA8A, SPEN-AS1, CRNKL1, LRRC36, VPS35, NYAP2, GDI1, SENP1, ZNF417, DVL2, CEP19, SRSF3, ZNF252P-AS1, RTL6, OSCP1, KCNJ12, CUX2, C2orf15,
ZNF528, ZNF396, ZFP3, C20orf96, HINFP, ICE2, USP1, TMSB15A, LIFR, DNAH7, CELF4, WRAP73, PCDHA9, MAGEC1, CCDC90B, NFIA, RAB3IP, SCN11A, RFX1, LSM14B, FAR1, USP13, USP31, ZNF367, DPP6,
C17orf75, PABPC5, NKX2-2, ZNF680, REV3L, DLX5, SOX1, KIF3A, PHF2, LOC728392, KSR2, ZNF624, ATP2B3, TRPC1, DCUN1D2, ZWILCH, GNB1, FIG4, USP33, CDK2AP1, RBBP8, CYCS, DENR, FBN3, GDF9,
PABIR2, ERH, LOC100652972, NCBP2, LRRCC1, AGTPBP1, MT3, HEATR4, ZNF660, DOP1A, ZC3H6, PIGX, NR2C1, ZFP14, CEP43, SNN, MAF, ZSCAN9, KRABD5, SPX, SCN1A, DIRAS2, TCP1, IRGQ, ARID1B,
SPG21, MORN5, PACS2, FSD1L, NCAPD3, ASCL1, SLC25A53, CDH12, LUC7L2, KATNA1, CAND1, LOC100272217, FAM218A, MAGEE1, GNG8, CCNE2, CHD5, CCNQ, FBXO21, ATXN3, LOC388780, CCDC87, NECAB1, NALF1, PANK2,
SYT17, LIG4, DZIP3, CEP70, SCN3A, TUBA1A, GOLGA2P5, ID2, TMEM121B, LRP2BP, PCDHA3, CRYBA2, ZNF551, KMT5B, AMER3, LOC730098, ARHGAP32, DLX6, ZNF572, CDC7, EEIG2, ZNF77, RECQL, CD1B, MAGOHB,
WDR53, KCNH8, LOC401068, ILF3, EXOC3-AS1, TMPO, SPAG6, KLHL2, ZKSCAN3, RHBDL3, LHX2, SPACA9, TTK, TBCCD1, RFPL3S, ZFP69, COMMD2, ZDHHC23, RSKR, NAB1, HOXD9, LOC440173, TMEM67, PHF10, IFT57,
ZNF785, TMEM232, GRM8, ST8SIA3, HACD3, DNAI4, LAMA2, GAD2, LOC283731, PVALB, ZNF260, ATAD2B, NEUROG3, FAM241B, ZNF48, LINC00685, ODAD4, GFOD3P, ZNF204P, GABRG1, ACTR6, LIN52, EPHA10, NACAD, PCLO,
PGAM2, PFN2, DLGAP2, SETBP1, ZNF682, YPEL1, PDCL, KIF14, ZNF805, FLJ38717, KMT2A, MEIG1, WDR17, IQUB, SLX4IP, ARID1A, ZBTB41, TAGLN3, ZNF706, ACTL6A, LINC00574, KHDC1, FXYD6, CBL, FANCE,
TTC28-AS1, CRTAC1, MUC15, ELAC1, RBM11, ZNF91, LY6H, FGF12, CCDC148, ZBTB6, ELAVL3, ATAT1, ASB7, NATD1, SETD4, LINC02880, ASGR1, GLCCI1, RADIL, KLHL42, FGF9, CRISP2, ABLIM2, AKAP5, HMGB3,
SS18L1, LOC728819, DDX17, LRRTM2, DCLK1, PRG4, MUM1, LOH12CR2, TARS3, UNG, MTURN, SC5D, LOC151121, CAMK2N2, TOGARAM1, ZBED5, INIP, HSF2, GPM6A, CNKSR2, ZNF223, OFD1, CELSR3, ZNF100, TBX3,
KIDINS220, RNF38, POU2F1, TIAM1, CEP57L1, TRH, NSD3, MS4A8, TOX, KBTBD4, WDR47, HMGN3, FAM131A, DNAAF4, G2E3, TTLL5, GHRH, ZNF439, QSER1, CDKN1B, DRC2, TXNDC16, FRMPD1, AHSG, CMC4,
RNF111, UNC119B, DHX33, HRAS, CCDC40, BEX2, CFAP69, LOC100506473, NPTXR, FBXO5, DENND11, MAPK8, E2F7, ARL6, KRIT1, OTUD3, TOP3A, RNF182, SFI1, CABS1, STK35, ZNF251, CSTF3, MARCKSL1, SCAF8,
RIMS3, ZNF483, TPTE, MEX3D, SHD, TTBK1, EPHB1, COLCA1, RBBP4, LINGO2, ZNF275, RPGR, ADAMTS9-AS2, TTC9B, TTC14, POGZ, FAM161B, TRO, TRPA1, IFT54, KAT6A, TDRD5, ZNF350, SSX2IP, RAD51AP1,
GDAP1, SOX6, CEP63, UBXN2B, HTR2C, NKAIN2, SHANK3, SIK3, SPMIP6, MCM3AP-AS1, TUG1, CYP46A1, ZNF93, AK7, ABHD13, ZNF627, CPSF7, ZCCHC18, CCDC8, WDFY3-AS2, KLHL26, JARID2-AS1, MAST2, ACAD9, ZNF180,
KAT14, CHAF1B, ZNF493, KIF23, ABTB3, UBR7, VPS4B, ORC6, MAGI2, MARK1, OVOL2, ADGRV1, CCDC177, THAP5, ZNF253, ENHO, ZNF184, PARD6G, ZBTB44, EMILIN3, GDAP2, TTC36, ENO1-AS1, ZNF430, DCHS1,
PIMREG, ADAMTS18, PCF11, LSG1, DYRK1A, SLC7A9, AGO3, S100PBP, MCF2L2, CASD1, RRM1, CCDC24, ZSCAN21, MIB1, CBLN1, REG3A, HEXA-AS1, ELP1, KANSL1L, RSPH1, VAPB, DNAJC16, TRIT1, PARP6, TUBB2B,
BICRA, RNASEH2A, LRRC47, HNRNPM, ZNF468, GARRE1, MACF1, MPND, HAUS1, PDCD7, MTCH1, NFYB, KLHL27, IFT27, HES6, PPM1A, FAM120B, ZNF609, SPATA17, TEKT2, ZNF202, TRIM24, H1-5, INTS4P1, RPS6KL1,
TAFA5, FHIP1B, RNF138, ZNF445, LOC100506207, SLTM, ZNF136, CDKN1C, DPY19L3, TRAPPC6B, URB1-DT, GPS2, ZNF662, RNF186, HOXD3, CPLANE1, XCL1, HNRNPA3, BAZ2B, NTAQ1, ZNF853, BHLHE22, LOC100132356, ZNF137P, ZNF639,
ZIC3, SPATA6, ZZEF1, SOS2, IFT22, LINC00471, ZNF140, RASSF6, ZNF518B, ZFP37, CACNA1E, AGAP1, ZNRF2, EIF4A2, PHF14, GRIN3A, GCH1, MIAT, ZNF562, FAM168B, RADX, DDX6, PDE6C, PRPF39, CBX3,
CEP295, ZNF829, CFAP36, DNALI1, U2AF1, RSPH9, KIF5C, OR1J4, EZHIP, RPRD1B, TCERG1L, ZDHHC21, SEPTIN3, POLB, ZNF138, DNAAF2, ZC3H7A, MARCHF1, SNX19, DLX3, EHHADH, CLXN, TRAPPC10, DNER, TMEFF2,
CROCCP2, GNA11, LYNX1, MPDZ, ADAMTSL2, ADAM1A, SOCS7, MIR4453HG, PIF1, ZC2HC1A, DCDC1, DIS3L, MYCL, USP11, LRRC73, RBM12B, SPATA7, SCN3B, FAM50A, FLJ21369, BEX1, FXR1, THAP8, RSBN1, ARMCX4,
ZNF24, TMEM260, DNAH2, KANSL1-AS1, GTF2A2, RUVBL1, VEZF1, HOXD11, MAST1, PCSK2, KDM1B, RIIAD1, RSPH4A, NAPB, PAXBP1, LINC00323, GOLGB1, SYNE2, PAK6-AS1, LINC01816, KRABD4, ZNF230, TENT4A, CCR6, CADM1,
TP53INP1, C12orf76, PIAS1, ZNF195, VAX2, CENATAC, SELENOW, MPHOSPH9, SEMA6D, CIMAP3, SASS6, ZC2HC1C, COL2A1, PLEKHG4B, PRR18, NFIB, HPCAL4, ANO3, ESPN, ZNF250, LOC100506797, TSPYL1, ASRGL1, TBX5, ZNF133,
C1orf50, SLC36A4, LOC100506124, LOC100289361, C8orf82, PABIR3, RIBC1, FGFBP3, GNAO1, PPM1E, STAU2, RNF146, ODAD3, EML5, FAM13B, LOC100505932, LOC100506730, MAGEH1, LOC401463, SYT14, B9D1, CSNK1E, RIC8B, IFT70B, UNC79,
ZCCHC12, TP53INP2, HNRNPA2B1, POU4F2, RAB9B, HOXD8, RIF1, LOC100630918, EAF1, PIH1D2, LRRC8B, YTHDF2, POLR3F, NANOS3, KCNMB2, KCNT2, TBX19, TMEM237, SLC44A5, CABLES2, TAF2, GGT6

Low expression (1049):
DRG2, RMDN1, HADHA, ARF1, RACK1, MKNK1, FBXW4, DSCR10, LHX9, LINGO3, LINC00208, PEBP1, RREB1, NR1D1, SPACA4, LINC00028, TSLIG3A, GJA8, P4HB, BPIFC, OR3A3, CLEC10A, TSPAN16, ADAM15, MTFP1,
TARBP2, EVC, NOB1, GLIS3-AS1, C8B, CLEC4GP1, FOXP3, DKKL1, DUSP13B, RPTN, NUDT17, MICU1, PNMA3, AAAS, TRIP4, PGAP6, GFER, ETFB, CALHM1, PRKAG1, KIF26B, TRDV3, CCDC85B, MRPL22, HARS1,
PLD2, CLPB, TMBIM6, NOAZFP, CCDC116, SIL1, MYCBPAP, GNLY, ALDOA, MMS19, LOC285768, RNF215, HEMGN, CSF2, ATG101, C11orf16, IGHV4-31, ERF, TAS2R1, ESR1, NCOA4, MYL11, GBF1, ABTB2, NLRP12,
CHPF, FOXB1, NPR1, HLA-G, FGF6, OXA1L, NFS1, HEPACAM, ARHGDIA, PMPCA, UCN3, RBP5, B3GNT6, ABHD14B, PCDHGB5, PIGB, RPUSD3, RNASE3, PIEZO1, EXOC3L4, SLC34A1, SLC75A1, C20orf141, IGHV4-34, DEFB124,
PKP1, C1orf105, EIF2AK4, CYB5R3, TGM6, HMOX2, TMED9, KCNJ5, HEATR1, CATSPER1, ALX4, LOC100505711, FLYWCH1, MON1A, H4C3, TRIM15, TMPRSS6, RPS14, TBX4, LOC100133461, GRPEL2, GFAP, LDB1, CASP5, TNNC2,
CSHL1, NAB2, SURF4, LRP1, POLDIP2, SLC6A17, SRC, WAS, GPR37L1, GALK1, ART5, LOC643733, PTK2B, SHC1, DGKA, MYBPC3, LRRC3, CD180, NEK6, SLC61A1, OSGIN1, TMEM43, KIR3DL1, UQCRC1, CLN5,
HMGXB3, KRT23, CTNNA1, ATIC, CD5L, FAH, WNT1, RGR, CEACAM19, NOBOX, GDF2, TSPO, AUP1, AMDHD2, RRP12, PSMB10, LRCH4, ADM2, ATF7, NNAT, SP5, TNFRSF4, ATP5F1B, RARG, H2AP,
GSTK1, IFRD2, PYCR2, SLC39A8, LOC339352, SQSTM1, ZNF169, H4C6, CAPN2, BPI, ADAM5, SLC6A6, FAM110D, APRT, TAC3, RUNX1, IL16, LRSAM1, ARR3, CEBPE, PSAP, OSTC, CRYZ, MRPL24, COX4I1,
PARP10, FAM171A2, SHFL, DNAJA3, ANKRD24, ACOX3, ATG9A, C10orf53, SLC1A5, IL1RAPL1, ANXA2, SP110, OR12D2, POM121L12, KCNE2, C16orf82, GRIP2, FIGLA, SLC5A8, ASCC2, DLEC1, KRT20, VPS18, IMP4, ACTB,
EEF2K, IL17RC, KEL, CCDC70, ZAR1, KRT81, RPL13, CTRC, TBL3, CCRL2, ALPG, SERPINA4, HADHB, ARL6IP5, MCCC2, IMPDH2, PLAAT5, TRAF7, ACTL7A, INO80, HDAC3, LOC221122, ZDHHC19, RDH12, PFDN1,
LMAN2, NOP10, LGALS12, PTGES2, MPV17L, GHITM, NDUFS4, FAM135B, CETP, CSF1, AMZ1, DOCK6, MUC6, SLC25A20, GFRA4, COX14, ARAF, FGFR4, RGS10, MRPS33, GLB1, SERINC5, DTX2P1-UPK3BP1-PMS2P11, CDC42EP2, CLCN7,
CD72, KRTAP4-3, NAT1, FGGY, ADA, LDHB, PHF11, ELF1, NACA4P, HEXIM1, RHBDF1, FNDC9, TCL1A, TXN2, JADE2, SNX33, TNXB, OPTC, SNCB, SIGLEC11, TRPM4, MRC2, SERPINA1, PROP1, ZNF469,
DUS2, LINC02912, MPG, EMC7, TRABD2A, TEKT1, SCAMP2, UQCRC2, VSIG4, UBA7, DAGLB, NRBP1, MYG1, PCA3, PRELID1, KCNF1, FAM194C, NACA, KCNJ11, ABCE1, ACOT9, TEX13A, TH, SAMD10, HPD,
MOGS, MIR23AHG, ETFA, ZFP57, LEFTY2, PML, MSANTD1, HSPB6, HLA-B, BNIP1, VMP1, PNPLA7, CDC23, GRPEL1, SMIM5, LMX1B, TMED3, RANGAP1, BCL2L13, CACNA1F, NOP16, KREMEN2, AP3B1, MGMT, MRPS18B,
TSGA10IP, STAT6, DNAJC3, NPHS1, ONECUT1, DPEP3, CACNG6, ZG16B, GUCY1A2, TRAP1, TIFAB, TRADD, DUOXA1, LOC100507654, MAP3K10, MUC4, GSTCD, MMP17, TXNRD2, RHPN1-AS1, METAP1, DECR1, FBXW5, FKBP15, SCARB1,
UBE2E1, ZCCHC9, PEAK1, MRPS2, RELB, PLB1, PCDH1, GANAB, SLC39A2, ADAMTSL3, NDST1, TAP2, MIP, RNH1, MAPKAPK3, RETNLB, SLC39A5, RAP1GDS1, EXOSC4, NRDE2, KRTAP11-1, SLC52A3, E2F4, TRIM38, NEAT1,
FUT3, SLC39A1, PTH2, RXRG, ARHGAP10, CBY2, CPN1, SPRYD4, LOC400794, LRP10, PNPLA4, PLD3, NFE2L1, ALOXE3, TBC1D10B, PREX2, SLC37A2, COL14A1, GIPR, PSMD3, RETSAT, PLAAT2, GAS2L2, EXOSC1, NEFH,
LOC100507054, ZNF276, DHX38, ENDOV, KLHDC7A, FABP6, POLR3E, KLK5, TAOK2, TKT, GALNT2, CRAT, BCL3, RMDN3, SAR1B, SHMT2, COPS2, HELZ2, MRPL38, SERPINA5, ERGIC3, IL17RE, DIAPH2, FAM3D, ESYT1,
FLNC, TEX264, LCNL1, HLA-DOA, ARHGEF1, SELPLG, ABHD16B, MIR1-1HG, REEP5, TPPP2, NPBWR1, C12orf56, CCNG1, MYL12B, RHBG, C7orf33, ERLIN1, GHRL, MAS1, EML3, SLX9, RDH10, SUN5, SLC35A4, PTPMT1,
REN, RNF123, FGFRL1, PLCB2, PCTP, NOA1, CD300C, NMRAL1, ERN2, OGFR, LOC541472, OR2H1, COMT, TTLL9, HIVEP2, OS9, CES2, ISOC2, TMC1, SRA1, CCR1, PRELID3B, MST1, FGD2, GJC2,
AGER, TMEM59L, RASL10B, FUT6, SCAND2P, HTRA3, TAF6L, POLD4, PTGIR, GEMIN4, PSKH1, OVGP1, HSP90AB1, LOC284379, PPA1, GCLC, GUK1, OBP2A, UBE2Z, GMPR, CXCL10, TLR9, PDE1B, NLRP5, IDO1,
ALDH16A1, HIP1R, LAMC3, ZBTB7B, BCL2L12, CYP4F2, VWA8, SLC50A1, MRRF, FYCO1, LGALS9, GSTO1, M6PR, PTDSS1, HLA-F-AS1, TMEM214, GZMK, MIDEAS, MLNR, ERGIC1, SRARP, CD99, ERLN, UBE2H, TMCO4,
MRPL10, RARA, CYTH4, GRIN1, BAHD1, MYOM3, HCG22, GORASP2, KCP, KCNH4, SLC25A42, SPATS2L, JPH2, TNIP1, SHBG, TPGS1, TANGO6, RALBP1, MPV17, ICAM3, CCDC17, TNNI1, CC2D2B, GSDMD, H1-3,
SEMA4A, NOX5, SYNJ2, LRRC25, ADK, OMP, GRK2, ATP6V0C, DDX23, GADD45B, MYL12A, ITGA11, MYOT, REEP4, EIF2D, TMEM161A, PPP1R9B, HHATL, SWAP70, ALDH18A1, FBRS, FBXO22, TTC1, SNX2, COL27A1,
HSD17B12, KCNC2, CLEC4F, BLOC1S4, LINC00184, GGACT, GNE, SRXN1, DNPH1, TKTL1, CD244, CMC1, HOGA1, CYP2S1, LORICRIN, LST1, KRT6A, CASP10, NEUROG1, SEC24C, PRDX4, DES, TNIP2, SNHG8, SEC24A,
STGC3, THOC7, MESD, ARSG, XYLT2, FLJ40288, GSTP1, RASL11A, UNC93B1, SRP68, CHRM1, PCSK9, PMM2, ORAI3, SLC19A1, OR5L2, B3GAT3, TREX2, RPUSD1, DLEU1, HPN, EVA1B, LOC100506457, PNPO, IGLV4-3,
SLC25A30, CD4, DCSTAMP, RHBDD1, KLK14, FASTK, GRN, SLC36A1, SGSM3, ATP6V1F, NEK7, IFNL1, CLIC1, LSP1, GPX5, HAP1, ETF1, FAT2, ABRAXAS2, PCED1B, TTC27, TMEM92, TMEM109, CRYBB2, TNS1,
MFSD12, SLC25A37, SRP72, FAM225A, ANXA2P2, LENG9, EEF1AKMT3, AKNA, PPIF, GLRX3, NMT1, ACVRL1, PITPNM2, RHOT2, UNC45A, POFUT3, RPGRIP1, NFKB1, C4orf33, NUFIP1, NOP14, LOC100130691, PRELID2, SPDEF, APCS,
VPS25, DIMT1, IRAG1, MAN2B1, RABEPK, PDX1, SLC38A5, CCL22, MTFR1, SYCE1, TMEM129, IFNB1, RNASEL, ZDHHC3, HLA-F, NPM3, CA4, NFE2, SLC39A14, HM13, NLRX1, FGFR3, CCL16, GOT2, TERT,
LOC100130987, COA6, RILPL2, TSFM, BTN3A2, INPP5K, SNHG28, CR1L, ENDOD1, SMUG1, ADGRE5, CDK6, LOC283335, CCDC32, DNPEP, COL9A1, BTN3A1, LOXL4, RNPEPL1, TNNT3, DCN, HLA-J, PLIN3, MRPS12, MCU,
CST8, CNPY2, NAGPA, PRLH, ELMOD3, AKR1C1, CD248, EXOSC7, KLHDC7B, CLDN2, DNAAF5, IDE, H1-9P, FAXDC2, NCSTN, ITGB7, HSPA9, LOC100507477, GPSM3, KLF17, SAXO1, ADAMTS10, TIMP1, RIN1, PLEC,
BPIFA3, OR1Q1, TXNDC2, CRTAP, SNX17, RRAS, BAG3, HES7, KCTD21, CHRND, GIPC3, PFDN5, ITGA5, PLCD1, TMEM63A, SNORD104, DHRS1, NRG4, AA06, B4GALT3, CACNA1S, B4GALNT3, ALS2CL, DDX41, CREB3L2,
GNPAT, CLTB, YIF1B, PLBD2, ARHGAP27P1, FZD9, MCRIP2, C16orf89, CD6, TP53TG1, BTD, FBXL9P, CABP2, TNNT2, CPNE3, C10orf62, GRHPR, LTB4R, AXIN1, QPCTL, SLC45A3, ATG9B, SNX12, TAP1, ADAP1,
TEX56P, CIAO3, PDPR, DIRC1, AMMECR1, RAMP1, CSNK1G2-AS1, CREBBP, DSG3, HEATR9, CD79A, PTCD2, TM9SF2, GARIN2, FASTKD4, RXFP2, SMAD3, GPR137, SPRYD3, STN1, GSDMC, PAX7, LOC100129935, HK3, LYPLA2,
ARSF, UBAC2, SDE2, TRBV24-1, SLC13A4, PPRC1, DAO, OR7A5, PAX8, BABAM2, GHRHR, TCTN3, MT1G, TSKU, ELN, IL13, CAMK2A, CACNA1I, SYT15, CD53, SEC14L4, SIM1, QTGAL, APOL2, CDR2,
CAT, STX4, NCR2, ACADVL, MCEE, DECR2, HEXB, ATP1B4, COL7A1, IFI35, RALGPS2, MRGPRX3, G0S2, MYOG, IKBKE, CAMK1G, SARNP, RHD, SLC6A11, DAPK2, OAF, ZC3H12A, NPRL3, CTSG, STUB1,
MGAT1, ARV1, GYG1, RCVRN, LGR6, VASP, P4HA1, HOXB1, CCNP, ECHDC2, CAST, TBC1D9B, CPNE7, LOC100505592, BLK, CHCHD1, EMC6, GLUD1, ZNF366, PAGE4, PPM1F, STAT3, HIGD2A, RPUSD2, MOB3C,
PPP1R3B, LY9, OXLD1, ATP5MC2, PTRH2, PRRX2, PGM2, KCNN1, CRYGC, TUBAL3, MAJIN, KRABD1, APLNR, TOMM34, TPCN1, PARP3, METTL1, KRTAP8-1, PPP1R14A, COPS7A, LOC100506870, LOC285740, COPZ1, MYL7, CCK,
AKAP7, SDF4, CLEC14A, TMEM208, SUCLG2, MAPK9, SIGMAR1, SUMF2, PKN3, CDKL1, LRRC59, AGAP2, GTSF1, SV2B, CCER1, PPBPP2, RASA3, TAF9, PTCRA, PDIA3, ALDH3B1, TTC38, RIN3, RAB1B, ZER1,
EPS8L3, CXCR6, NLE1, RNF181, GPBAR1, VWF, TMEM151A, NEU3, PDGFRB, KRT75, NR0B1, UBALD1, SHROOM4, IKZF5, PIGR, DAP3, IL4R, KCNQ1DN, TYRO3, IL3RA, ZNF835, UTP15, RHOA, CLINT1, TRIB1,
CLUH, RNF113A, NPHP3-AS1, SFXN3, TYSND1, KLF11, EMILIN2, ZYX, TAGLN2, PTRH1, SPP2, CABP4, NHLRC4, EDA2R, NOCT, SPPL2C, LOC100505942, RILP, DCTD, ZFP36, CTDSP1, SMYD5, SPRR2A, NCR3, PPP2R5A,
IHH, MAT1A, KCTD5, HSPA4, TRIM7, ARF3, P2RX1, MRPS34, QARS, MS4A14, EFTUD2, ZNF804B, NFKB2, COL5A3, FYB2, TMEM229B, KIF2B, DPH6, SPRYD7, C4BPB, RNASE1, MANF, POLR2C, P4HA3
